# glucosidase activity (GO:0015926)

Organism: Caenorhabditis elegans
Source: WormEnrichr library GO Molecular Function AutoRIF
Set type: genes linked to the term through PubMed papers that mention both

Genes (15):
- let-756 (Protein let-756)
- daf-16 (Forkhead box protein O)
- exp-1 (Gamma-aminobutyric acid receptor exp-1)
- ctl-3 (Catalase)
- klo-2 (Glycoside hydrolase family 1 protein)
- pnp-1 (Purine nucleoside phosphorylase)
- egl-15 (Myoblast growth factor receptor egl-15;receptor protein-tyrosine kinase)
- daf-2 (Insulin-like receptor subunit beta;Protein kinase domain-containing protein;receptor protein-tyrosine kinase)
- aagr-2 (P-type domain-containing protein)
- aagr-3 (Glucosidase II subunit alpha)
- C50B6.7 (Alpha-amylase)
- eng-1 (mannosyl-glycoprotein endo-beta-N-acetylglucosaminidase)
- aagr-1 (P-type domain-containing protein)
- egl-17 (uncharacterized protein)
- klo-1 (Glycoside hydrolase family 1 protein)
